Acetoacetyl-CoA thiolase (ACAT1)
Therapeutic Target Database, clinical trial target

Gene: ACAT1
Synonyms: T2; MAT; Acetyl-CoA acetyltransferase, mitochondrial
Class: Acyltransferase
EC number: EC 2.3.1.9
Function: Plays a major role in ketone body metabolism.

Drugs by highest clinical status
Phase 1: ATR-01 (inhibitor)
Patented: PMID25470667-Compound-K-604 (inhibitor)
Withdrawn from market: Benoxaprofen (inhibitor)
Investigative: PMID16242323C18a (inhibitor); PMID16242323C16 (inhibitor); PMID16242323C22c (inhibitor); PMID16242323C26a (inhibitor); Nonanoic acid biphenyl-2-ylamide (inhibitor); Octanoic acid biphenyl-2-ylamide (inhibitor); PMID16242323C22d (inhibitor); PMID16242323C15a (inhibitor); PMID16242323C26c (inhibitor); PMID16242323C18b (inhibitor); PMID16242323C26b (inhibitor); (Z)-2,6-diisopropyl-N-phenyloctadec-9-enamide (inhibitor); PMID16242323C15b (inhibitor)
